Gene set: PANC 05.04
Species: Homo sapiens
Database: Harmonizome dataset Klijn et al., Nat. Biotechnol., 2015 Cell Line Gene Expression Profiles
Set type: cell line
Association: gene-cell line associations by differential expression of gene across cell lines
Measurement: gene expression by RNA-seq

High expression (544):
DDX60L, RBMS2, CLIP4, ASAP2, CLCN4, INSIG2, SAMD9, DOCK9, PLAAT4, SEC24B, ARAP2, MYH16, FBXL2, FLNB-AS1, LPCAT2, A4GALT, KIF13B, INPP4B, XRCC4, SEMA3A, TGFBR2, FLJ23867, LDLR, RASA1, SPTLC2,
C1orf116, MAOA, LCOR, CCNG2, TJP1, SGMS2, FLNB, LOC100506411, TMBIM1, FRYL, TMOD3, ARHGEF26, GBP3, DPP9-AS1, AHNAK2, NAT1, ALDH1A3, SAMD9L, CD2AP, PDLIM5, SRI, ARFIP1, TAOK1, TMC5, FGD6,
ZNF185, ANXA3, IGFBP6, NKX3-1, SMG6, CD55, SLC35A1, DYSF, ITPRID2, GOPC, ARL13A, PPARD, DOCK5, ABLIM3, UPK2, MSH3, PTAFR, PMEPA1, AKAP11, ENTPD4, PODXL, SMIM5, FAM3C, LINC02901, KCTD11,
MAP3K9, MYO18A, ARHGEF18, CASP4, RDH11, BTBD10, LOC100294362, CXorf38, FRAS1, PALS1, NR3C2, ARHGAP42, NTN4, PARP4, GPRC5A, CDON, MKRN2OS, SEC14L2, PAFAH1B1, MIEF2, BTBD7, RIOK3, HECTD1, APOL3, TBC1D22A,
CAB39, ELOVL6, UNC13D, PPP2R3A, ARHGEF28, SH3KBP1, USP54, NEDD1, CYP4V2, FLII, MAP4K3, AP2B1, CPED1, AP1S3, UBR1, TGM2, LOC100507412, MYOM1, MACF1, CRK, CDK14, ANTXR2, PLEK2, F3, DPP9,
ZNFX1, BICDL3P, STRN3, NIPAL1, RAB11A, GSDMB, TSPAN1, TMC7, XIAP, NPEPPS, SMAD3, LINC03040, MYO1D, DAAM1, FAM222B, MYADM, CHMP3, SH2D4A, ALOXE3, TNFRSF21, MSMO1, SH3RF1, TMEM184C, SH2D3A, SNX6,
LRRFIP1, RSPH3, SAV1, SH3D19, SUGP1, LOC338667, STAM2, MYLK-AS1, RNF103-CHMP3, RNF213, CD59, ITGB4, BCAT1, DCBLD2, IDS, WIPF2, LRRC8A, KIF3B, SMURF1, BLTP1, FA2H, SNX29, STX8, BCL2L1, ARK2N,
FOS, HYAL1, CLMN, GOSR1, ACO1, UEVLD, TRNP1, SIPA1L1, BTBD8, BCL2L2, CREB1, SYTL4, PTTG1IP, RCOR1, HERC6, SFXN3, TRA2A, PLCD3, HMGCS1, DSG2, FAM135A, SULT2B1, SERPINF2, ACER2, MYLK,
ZNF561, ITGB1, AIG1, PTPN12, BMAL2, PSD3, MYRF, JCAD, TRIM16, SDCBP2, FBXO3, FHIP1A, APOL2, USP43, NBR1, GCOM1, DNAJB1, NBEAL1, FAXDC2, IRS1, PSEN1, TGFB2, MPRIP, TRMT5, ARFGEF2,
TUBGCP2, LCA5, TNFRSF6B, NCF2, EZR, SLC4A11, ZNF41, BTRC, BHLHE41, ABR, RNF39, PRSS23, KHNYN, BBS12, SIM2, EHF, WDR44, CAV2, TMEM256-PLSCR3, FOXO3, TGFA, SLMAP, THBS1, LOC100652999, PLSCR3,
STYK1, SAMD12, RAB11FIP1, TTC9, ITGB8, ANKRD50, DAPK1, MAP2K4, PTPN9, RAB22A, NUBPL, TMEM139, SMPD3, PUDP, TVP23B, SNX33, TMEM102, VEZT, CDIN1, ESAM, LOC100132240, MIDEAS, AKAP10, MFSD8, CHST3,
PAOX, PDCD6IP, PPP3CA, CYP51A1, SERINC3, OTUD4, ARSD, ASCC3, TRIP11, PLAAT3, EVI5, INF2, SEC14L1, BCL10, ANXA2, EFNB1, FAM149B1, ADGRG2, PTK6, COL17A1, CTTNBP2NL, FHL2, SNX19, KDM6A, APOL6,
SCOC, CAPN12, ENTPD3, TOGARAM2, BBS7, RAI1, ZBTB4, RPL22L1, LAMA3, CRPPA, HOXB3, HIF1AN, CEP76, DHRS1, MOB4, ATF7, RNF141, PRAG1, DHRS2, PRNP, TSPAN14, APOL1, PEX11G, BMPR2, CD4,
TTLL5, ZXDB, TRPV4, MT-TP, RRAS, TRIM78P, MAP2K1, TRIP10, GSKIP, FDFT1, TACC1, ITGB2, DHRS12, ATP2C2, ATXN3, ACTR10, MAFF, FZD4, PATJ, ANXA2P2, MUC4, SBF2, KLF5, CDC42BPB, TNFAIP8,
AP4S1, CTDSPL, VPS53, LAMB3, LOXL4, RUNX1, MISP, SP100, DEPDC1B, PLCXD2, GIPC1, POLD4, TRIM21, TXK, EFCAB11, ALDH3B1, PLEKHG3, PRELID2, REEP3, LGALS9, CAPS, PDGFC, DDX60, OSBPL3, SFR1,
MYD88, EMP1, AKAP13, KLF3, SNORD118, IFI27, EXOC6B, ELOVL7, CYP3A5, PPM1A, PTPRK, TMEM106B, RND3, SYTL3, BBX, C1GALT1, LMO7, ARHGAP5, POMZP3, CPEB4, TTC19, UBR3, LATS2, GJC2, BAIAP2,
STARD4, SLC7A7, FKBP1B, RASGRF2, MYO5C, NANOS1, MYOF, LOC728730, DEPP1, DCBLD1, KLHL3, ARHGAP26, LINC01547, DGKA, MANBAL, FUCA1, CMTR2, UACA, PSME1, PCDH1, NACA4P, LETM2, TM2D2, GCC2, PKD1L2,
SPOPL, TANK, CLOCK, NACAD, CASP8, C1QTNF6, NEMF, LARP4, LOC100129534, MOB1B, TRIM5, CKMT2, STAMBP, PRKAG2, DYNLT3, CASP7, SULF2, MELTF, MBNL2, AFDN, PGCKA1, EHD4, RPS27L, ISCA2, CALM2,
RETREG3, ZMAT3, GULP1, WDFY3, PTPN21, SLC12A6, CLTRN, TRAF6, PCGF5, TNFAIP1, ZDHHC20, SLC39A11, EPPK1, NUDT6, CD274, POLM, PHKA1, IFI27L2, SKP1P2, TMC4, NUDT9, ZDBF2, MYO5B, MYO1C, BNIP3L,
SH3GL1, HIVEP2, FBXL3, CDKN1A, EPS8L1, UBA6, MYO1E, FGF2, LY75-CD302, PI4K2A, PDGFB, WASHC3, UBA6-DT, IFFO2, GALNT12, JUP, PARD6B, BCL9L, CCDC9B, NT5E, NEDD8-MDP1, ANXA11, RAP1GAP2, TTPAL, CRNKL1,
TFPI, HSPA12B, PHKB, RRAS2, TRPC4AP, TIPARP, SLC66A3, TIMP2, VIPAS39, GSTCD, TP53I3, ST3GAL1, ZCCHC9, LRRC37BP1, GBE1, CLCF1, LOC124685, HSD17B8, CERT1, MED13, NEK7, LRBA, IGIP, ERO1A, B3GNT7,
MELTF-AS1, PLGRKT, PLXNB2, TIGD2, HBEGF, ARHGAP18, CARINH, FGD4, CLCN3, NAA30, MAPK1IP1L, NEMP2, FOSB, SOX9, MOK, RNF111, NSA2, DTX4, LSR

Low expression (951):
SENP2 ZBTB48 RTF1 SNORA5C SKIC2 PHF13 SNHG9 DXO TMEM41A SCARNA13 WDR97 NOL9 MAP2K2 HSPB6 ATP6V0B NME9 SMA4 MIR7-1 SNORD59A SNORA17B C1QTNF12 THUMPD3-AS1 ME2 NSMCE4A SNORA56
SEC61A2 NPHP4 TAF2 PRCC BRD9 CD160 PRPF3 UBAC1 DCAF13 ZNF816-ZNF321P SOX12 KPNA1 LOC100652972 MEX3C USP2-AS1 MAP3K7 LINC01311 TMEM203 ACD OTUD3 IFRD1 APBA3 POLR3C LOC100506486 ZNF436-AS1
NCBP2AS2 CCDC17 PSMB4 ZNF354A ZNF692 LHX4-AS1 SNORA71C PCOTH RABIF LOC646719 SNORA5A RITA1 LY6G5B TRA2B MATK LRRC14 SNORD62B MIIP NFKBIL1 TMEM268 SNORD58C LOC171391 PIAS4 LOC100130357 SLC3A2
ZNF321P STPG3 ABCB7 ZGLP1 SIRT6 SLC25A32 H1-4 LRP4 INPPL1 TBC1D10C GNMT AEBP1 DDR2 PPP1R27 CACNB2 HSPA14 SAFB2 SCAMP3 NUDT12 TTC13 MIR1914 PRR3 UBR5 PEX16 SNORA51
ZNF706 RFXAP SCARNA27 SNORD14D HAUS7 GNL2 MPC2 MSTO2P SEPHS1 TPRN LINC01126 LOC100130548 ZMYND19 OAZ3 MRPL9 LOC100287497 HNRNPCL1 SLC34A3 CLDN20 MMUT SMAD4 GPNMB INCA1 SNORD63 LOC100289230
LIG3 B4GALT3 RUVBL1 PRSS27 C6orf136 CELF3 LOC100505771 CEP43 FLAD1 ELP2 LINC01134 RSRP1 ICMT USP21 SNORA71B GABPB1-AS1 ZNF888 DNAAF8 LOC649330 ARRDC1-AS1 ARHGAP21 LRRC24 MYO1F MIR4690 TSLIG1
ALG3 HAX1 CCDC183-AS1 AKAP8L SUN1 LOC100506282 HDGF ZNF493 SLC30A5 CHTOP TEAD2 SSBP3 GSTM1 ZNF709 DOC2A NISCH ZNF253 LRRC69 MSTO1 NUDT3 NR4A3 SAXO2 LINC00957 TAF6L KLRA1P
LOC100134822 RBM17 LINC01003 MYADML2 DPH7 PVRIG THAP3 NECAB3 RFC4 H2AC15 MIR570 RPL22 LOC100630918 RAD17 KCNH4 SNORD51 PSMG3 SNHG10 KCNAB2 SNORD18A GPANK1 ZFP30 WFIKKN1 FAM193B PPOX
SHOX2 CDK4 JMJD4 ABCC5 MAZ SCARNA12 TRAPPC13 AMPD2 SAMD1 RIOK2 JPH3 MAN2A2 LMOD1 SCNM1 LINC00235 MATCAP1 ID2-AS1 RUNDC3A TNFAIP8L2-SCNM1 MSANTD2 SNORD88C TMEM266 MIR186 TPP2 GLE1
CAGE1 ZNF202 SNRPA1 QSOX2 ZNF468 H2BC15 LOC642846 ZNF816 SNAPC4 PKD1L1 TMEM201 FAM222A LOC100130093 MIR1304 KLHL17 MBD4 MRPL55 TPR PPFIA3 A1BG-AS1 TMEM240 MIR4453HG GPC2 NRXN2 CAMTA1
CCDC106 CMYA5 UBXN11 UAP1L1 APRG1 APBB3 NUP43 LOC100653061 ASB6 SNORD50B ZNF576 NTMT1 WASHC5 LOC644656 ZNF442 CREBZF MLLT10 NT5M EGFL8 CORO7-PAM16 JTB YJU2 MDC1 PNKP TMEM69
OCLM SNORA55 ATP1B3 PPWD1 GNAZ TAF9 LINC00652 NDUFV1 HCST UPK3BL1 LINC00339 DVL3 NPIPB11 RNF38 C9orf40 REPIN1 SNORD23 DCUN1D5 TIMM44 C9orf78 H2AC17 SLC22A23 CLIP3 ZNHIT2 CSNK2B
LOC100287329 ACOT7 COL11A2 LOC100506922 VWA5B2 TJAP1 TAMALIN MED27 PPT2-EGFL8 DPY19L3 SUV39H2 PTCD2 RNU2-2 CCNL2 NDUFB4 NASP SLC29A1 LOC155060 DNAH17 TMEM198 CMSS1 SNRNP70 DCDC2B SNORA81 CDC123
THAP7 KLHDC3 MIR1291 SLC25A34 APTR VPS72 GALK1 MPLKIP DNAH12 TOMM40L ENTREP3 DLG1 NUMBL ABCF3 CHD1L KIN SLC26A6 GNG13 PI4KB EML3 RFX5 MIR106B PPP2R5A ATXN7L2 RIOK1
CYC1 SNORA29 SAPCD1 DHX34 SNORA71A ULK3 PTBP2 FLJ45513 COA6 NLN SMARCD3 WASH3P TMX3 COL6A1 SNORA5B TTI1 PYCR1 LRGUK ZNF76 PDIA5 TROAP TIA1 ACTR3B LINC01004 LOC100272217
NSUN5P1 ZNF610 SNORD21 ECE2 GDF11 SRM GPATCH2 PILRB RAB6B CTU2 MIRLET7D SAMD11 APH1A CCDC78 CCT3 INO80E MIR1248 SNORA66 WAC TMEM200B DEDD SLC9A5 WHR1 STPG3-AS1 PRR14
ZNF681 INTS3 LOC100507419 TMEM116 ZBTB17 SNORD56 ATP6V1G1 RASL11A EP400P1 MST1 SCAMP1-AS1 SRPRB CEP85 E2F2 LTB4R UBE2J2 NAA16 WDR53 SMC1B LOC100505620 UPF3B DAPK3 BATF3 PPIP5K2 CTPS1
VHL ZNF91 ZNF674-AS1 YIF1A SF3B4 ZNF563 MIR647 SLFNL1 TBKBP1 JAKMIP3 CORT SLC29A4 RBM19 GAB3 PLA2G6 ANAPC2 FKBPL CCNL1 LOC100505870 CRY2 EPB41 NHSL1-AS1 LRP4-AS1 POMT1 POLR1G
MIR600HG ENTR1 PTPRS SNORA4 NELFE NVL CXXC1 CBS USF2 LOC100289098 TBCA RELL2 NDUFAF6 ENO1-AS1 ZNF44 SLC16A6 OLFM2 ABL1 LOC100507316 PROZ CYCS POLR2H TAF5L MBD1 MPIG6B
CCDC183 MCRIP2 CENPH SLC2A8 XPOT TMEM44-AS1 ICOSLG ID3 NUDT5 ABT1 TOR1B TMEM79 ARTN AHSA2P SLC6A16 C18ORF21 U2AF1L4 ATP2B1-AS1 PCDHB13 RPP40 CENPT AGAP6 SNAP47 C8G H1-10-AS1
PIPSL SETDB1 LOC644961 DPH2 LOC100288152 PRSS53 NDUFAF3 SNORD45C RAB24 TRMT2A TRAIP PNISR PMPCA SNHG17 UQCC5 CRTC2 TMX2 UCHL5 SLFNL1-AS1 ITFG2 WDR62 DIRAS1 FOXP4 NEU1 GTPBP4
IPO13 ABHD17B ADORA2A-AS1 E4F1 CCDC14 PHKG2 PET117 XTBD1 MYPOP ADCY5 LOC100270804 NRIP2 SLC25A41 BMP8A PFDN2 NUDT17 PAM16 TOE1 LOC646471 SPCS2P4 DAXX EXOSC2 DNAI7 TCERG1 CLMP
LOC730098 RAD54L LINC01089 PSMD4 HACL1 SNORD80 RPP38 SUPV3L1 EXOSC4 RPN1 NR1I3 CHST5 PRUNE1 TAF1B CCDC66 STC2 LOC100506127 ODF2 SLC7A5 MRPL47 NSMCE3 HSD17B14 FBH1 PPP1R10 BRICD5
RGMB-AS1 SEPTIN7P2 DDX11-AS1 SLC9A3 ZNF320 RGS9BP ILF2 TBP FLVCR1 DZIP3 UQCC4 ACBD6 LOC100505991 PPARGC1B MYBL2 SCNN1D C2 C8orf44 ICAM5 IPO9 RFTN2 TRAM2-AS1 GNRH2 HPX ATAD3A
UBAP2L DDX31 ZBED3 PASK AGER XPO5 MAP3K10 ARID3C SSU72 PGS1 YJU2B ACAP3 SNHG15 MRPL3 CTAGE7P IRF7 PRDM12 TSACC ARF1 TRIM45 POTEF PMF1-BGLAP SRPK3 SNORD52 PARL
LTB4R2 URAHP LOC256880 WNT10B BRPF1 GSTM2 CCER2 ADORA2A RAPGEF1 SNHG3 GARNL3 ARNT ANKRD53 WDR27 ISOC2 EOLA2 RNU2-1 MIR3916 PDE6G LOC100133039 HNRNPU QPCTL WDR46 ZC3H11A USP20
C11orf16 ZNF598 TIGD1 ST20 GBA2 TMEM183A CUL9 DNAJC12 USE1 ANKRD16 LOC729737 ADGRL1 SPOUT1 INO80B DTNBP1 PDSS1 YBX1 MIR25 SNORD6 TIGD5 DRC4 RASA4B CCDC13 SLC25A28 DUSP12
SURF6 TAF11 ODAD3 DDX12P BAHD1 INPP5E TARS2 MDM4 AQP11 GUSBP1 BYSL MSS51 THOC6 SPIRE2 CPT1A RAB29 PDXP MRPL41 C1orf35 MYLIP RNF166 PGD LOC100507547 GSTM4 KHDC4
LAGE3 CNPY3 PRADC1 ZNF669 NDUFS6 C1orf122 LAT NDUFS8 PHKG1 DDX11 SNORD2 A1BG CLASRP E2F3 UQCRBP1 SUZ12P1 GUSBP11 EHMT2 OIP5 FUS PTCH2 LOC100506458 GNB3 YY1AP1 FKBP5
PURB C1orf162 KAT14 TEX22 ISCA1 MARS1 SLC7A5P2 FRS3 TIMM17A MUTYH SNORD87 KRTCAP2 C2CD2L SNORA70 SRRT TOP1MT CORO7 LOC100294341 LOC100507373 AIFM1 PHF21A CDH4 CLK2 USF1 HYOU1
RBM38 SMG1P7 ZNF668 ENDOG CHTF18 KANSL2 CLCN2 TAF1C CNN1 PDXDC2P FLYWCH2 NODAL CDHR2 POP7 NAA10 CD2BP2 SNHG21 FAM229A MPHOSPH10 LSG1 ZNF747 PUF60 SENP5 YJEFN3 GPATCH4
ITGA2B COL5A1 SNORD75 UBE2M HAGHL ALKBH4 H2BC7 NXF1 B4GALT2 TFB2M ZNF324 BOP1 RPP38-DT ATP5F1C DENND4B PPT2 TATDN2 GPRIN1 MIR3934 SCUBE3 PILRA AURKAP1 MPP2 TNFRSF13C ATG3
NFYC-AS1 JMY RPP21 LHX4 FASTKD4 PAXBP1 MIR4517 RECQL4 SNORA17A BAP1 ZNF497 PEX5 AARS2 E2F1 CHD5 SCN1B DOK3 PRPF38A LRP3 GSTA4 SNORC LOC100129033 SNORA65 S1PR5 TSEN15
AP4B1 YARS1 WAS MIR4639 SYNGAP1 E2F4 ANKRD26 PLPPR2 NOP58 AP4B1-AS1 INTS7 SNAI1 CYP2D7 NT5DC2 IDUA FSCN2 SS18L1 LUC7L3 TPSG1 NDUFS4 SNORA9 ATAD3B COQ8A HSD17B10 AXIN1
SNORA3A C5 RNF115 PABPC1L PAXX GABPB1-IT1 LOC220729 EXOC3-AS1 LOC100507634 MACIR LRSAM1 SNORD88B PPP1R3F PMF1 SPAG8 C1orf220 ZNF485 STAB2 GIGYF1 LOC100508329 AGGF1 ANP32A-IT1 ZNF782 TMEM9 MRPL34
LENG8 RNPC3 ZC3H8 SEC61B MIR761 CBX3P2 ACADM PPP1R15B LINC01000 PYCR2 FAM53C PRPF38B SNX4 MAGEF1 SAC3D1 SDHAP2 SPRYD4 GTF2H4 SNORD57 RETREG1 IL18BP TRAPPC14 PFDN6 KTI12 IPO5P1
KCNN1 WDR88 LRWD1 SLC26A10P SSR2 ZNF384 MIR4453 TCF3 C11orf71 TIMM8A TXNDC5 MED8 HLA-L ZNF8 ABHD6 BLOC1S5-TXNDC5 C1orf52 TXNL1 SLC1A5 UROS AIMP2 SNAPIN TRIM39-RPP21 BMS1P4 KREMEN2
NAPA SNED1 SLC6A9 ZNF276 SLC9A3-OT1 PIPOX COX8A EWSR1 PKMYT1 FBRSL1 NANS DAZAP1 ATXN2L PRRT1 CD320 MCM2 TTLL3 ILF3-DT DNAJB6 SREK1 MT-TS2 VPS35L ARL17A SNORA63 LOC100293704
WDR5B
